Cell type: Ciliated cell, Bronchiole
Species: Homo sapiens
Database: CellMarker 2.0
Cell Ontology: CL:0000064
Papers: Smoking shifts human small airway epithelium club cells toward a lesser differentiated population. NPJ genomic medicine 2021 (PMID 34497273)
Tissue: Bronchiole
Condition: normal

Marker genes (2):
- DNAI1 (dynein axonemal intermediate chain 1): experiment (PMID 34497273)
- FOXJ1 (forkhead box J1): experiment (PMID 34497273)
